# Golgi medial cisterna (GO:0005797)

Organism: Drosophila melanogaster
Source: FlyEnrichr library GO Cellular Component 2018
Set type: genes annotated to a Gene Ontology cellular component

Genes (11):
FucTA, fng, frc, senju, Mgat1, Gos28, Mgat2, CG14511, CG8841, CG8708, Glg1
